GO term: H4 histone acetyltransferase complex
Species: Macaca mulatta
Database: Gene Ontology annotations
Description: A protein complex which is capable of H4 histone acetyltransferase activity.
Identifier: GO:1902562
Parent terms: is a histone acetyltransferase complex
Child terms with annotated genes: H4/H2A histone acetyltransferase complex (28); NSL complex (11); MSL complex (4)
Aspect: cellular component
Evidence codes: IEA electronic annotation

Genes annotated directly: part of, IEA (5):
MSL1 KANSL1L KAT8 KANSL1 ATF2

Further genes annotated to more specific terms (37):
ACTB, ACTBL2, ACTE1, ACTG1, ACTL6A, ACTL6B, ACTL8, BRD8, DMAP1, EP400, EPC1, EPC2, HCFC1, ING3, KANSL2, KANSL3, KAT5, LOC700393, LOC705671, MBTD1, MCRS1, MEAF6, MORF4L1, MORF4L2, MRGBP,
MSL2, MSL3, OGT, PHF20, PHF20L1, RUVBL1, RUVBL2, TRRAP, VPS72, WDR5, YEATS2, YEATS4
